Organism: Homo sapiens
Source: GenCC gene-disease validity submissions

Genes (1):
- FREM1 (FRAS1 related extracellular matrix 1): strong (autosomal recessive, Labcorp Genetics (formerly Invitae)) PMID:19732862 PMID:21507892; supportive (autosomal recessive, Orphanet) PMID:19732862 PMID:23401257; strong (autosomal recessive, PanelApp Australia) PMID:19732862 PMID:20301721

Disease: BNAR syndrome
Identifier: MONDO:0012165
